Organism: Homo sapiens
Source: ENCORI (starBase), predicted sites supported by Argonaute CLIP-seq

Targets (1011):
YKT6 TDG UEVLD CD83 PURA BACH1 SLC7A1 VIM BMPR2 SHCBP1 IFFO2 VSTM2A MED26 ARPP19 APMAP C3orf70 AKAP5 ETS1 SNX27 RHOU CHD6 DOCK4 EXOSC2 SIN3A HECTD3
KAT6A DICER1 PPP1R15B ABL2 PGM2L1 GARNL3 TBC1D9 HOXC6 SCARB1 MAP3K3 BRWD1 STK4 AP1G1 PCDHAC1 TTI1 ARFGEF3 TIPARP STK17A CLCN5 MC1R TSEN15 COQ10B RAB11FIP4 GREB1 SLC7A2
PRDX3 ZSWIM1 NAV2 GLYR1 SQSTM1 CMTM4 KCNQ5 SLC71A2 RHOH ARPC5L IRF9 ARL8A ZNF3 SPATS2 SESN2 ELAVL1 TTC33 EPHA3 FOXK2 MPP2 SFSWAP NME3 ZNF618 SERP1 PSEN1
NFKBIZ DNAJB1 NONO MNT TFRC DFFA AK5 SLC66A2 ITGB1 FOSL1 PRAG1 DAG1 FAM20B RGS4 CCAR1 RNF38 SHISAL1 H1-0 MAFK AC091167.2 DIDO1 NRXN1 CLIC6 KLF7 SLAMF6
PDGFB IGF2BP2 ABLIM1 YWHAG MAF DDB1 MRPS27 ZCCHC3 TUBG1 GLI3 ABCF2 GINS1 PTPN9 ADIPOR2 DIXDC1 IQGAP1 BCL7A RAD21 HOXA10 NUF2 IGF1R CCDC97 AFF4 DDX3Y RETREG3
ZBTB34 HOXC8 ARHGAP35 MSANTD4 ATP13A3 ZNF503 MAP3K20 YIPF5 TRIO NOL4L SNX2 GUCD1 LCOR LYPD6 AC118553.2 ARID3B EFNB1 GRAMD2B INPP5D ATMIN CCT6A AMMECR1L NCEH1 ZCCHC14 CLDND1
PJA2 ALCAM RABGAP1L ELK1 ZDHHC6 SLC7A11 PHF20 ZNF529 GPATCH2L CDK19 SMURF2 FOXO3 FSTL3 ZDHHC9 SEMA7A ACD OSMR NRDC MSN REEP5 SARM1 STK24 LARP6 ESRP1 P2RX5-TAX1BP3
TRAK1 HSF2 ZBTB21 PELI1 FREM2 POPDC1 CTNND2 MAP7D1 KIAA1191 MEF2D CPS1 GPX3 CDH11 KLF9 NLGN3 ICMT TIAM1 NIPAL3 CYRIB LIMA1 RAB14 KLF11 TGOLN2 ANKRD40 TMEM184B
ANKMY2 NELL2 DLGAP4 JAG1 EAF1 IVNS1ABP RBL1 SCN3B TEAD1 CDK12 PPP1R12B AC093512.2 COL15A1 NCKIPSD ARL2 ABTB2 PRCP NDUFA8 CCDC82 PGRMC1 PHF6 NUMA1 SH3BGRL3 KCNC3 TACC1
RPH3A PSD3 TENT5C DDI2 PLEC NDST1 PPP2R5C SLC2A12 HOOK3 FADS1 TAOK1 ENPP5 PCGF3 PLXDC2 CCDC43 CREB3L2 UBN1 KLF13 QKI DRC8 RAB5B MAD2L1BP USP37 ZFHX3 NID1
ATP13A2 ZBTB20 CAPNS1 ROCK2 TOB2 CLEC14A LYNX1 NLGN4Y TIMP2 IRX4 RAB6B ZDHHC17 WBP1L CAMK2B BICRAL MASP1 SH3BP4 P3H2 FAF2 WDFY3 SMC1A RPRD1B EHD3 CALM3 XRN1
LHFPL6 LAMC1 CHD2 LGI3 NLK GIT1 OLR1 AEBP2 SNX3 FOXN3 TIAL1 CD151 CNOT1 TRIM24 AGFG1 TOP2A SEPTIN2 TMEM151B SORT1 CAMTA1 BRD1 LCLAT1 RERE MYCBP SNX33
COG3 UBE2G1 HOXB13 LYRM7 MACIR ZRANB1 ADO SRSF7 SMURF1 PARM1 RAP2C AJUBA ZFC3H1 ATP2B2 WDR82 PDZD8 PHLDB2 GNB4 UBLCP1 GET3 ARID5B EEIG1 FOXO1 GRK3 PIP4K2B
NOP16 ZHX1 COL3A1 ANKRD13C PDE10A NACC1 SENP1 CYBRD1 SLC71A1 MINDY2 SERPINB6 SETD2 TNFSF9 ARFGAP3 LPCAT1 NSD1 NAPB STRN4 IGF2 DCAKD CHD8 PPFIBP1 CTSC STXBP4 FOSL2
TTC3 ZNF592 TNFAIP1 LDB3 COBLL1 NADK PROX1 HS6ST3 RAB3B BTBD1 WSB2 CMIP ZMIZ1 MYLIP CTDSP1 HOXB9 CAMK1D STARD3NL VSNL1 RSL24D1 STAT3 VTI1A MAPK10 VCF1 PDS5A
POLR1D UBE2A SLC23A2 HOXA1 NUFIP2 BAZ2A G3BP2 PRKCI SART3 ARID1A PCNX1 KCNJ6 MOCS3 ALDOA STOX2 RPRD1A PLAG1 ARSB KIAA1958 PIK3C2A RETREG2 WDR26 FNDC3A ZSCAN20 CAMK2N1
PTK7 VGLL4 CHMP1A SH3BGRL LRRC58 SATB1 ZNF382 KAT2A BCAT2 IRS2 WASF1 ENG CACUL1 PPP1R16B SLC6A6 VOPP1 SLC7A6 SPATA6 MEX3C CBFB CD93 RAB3C CLSTN1 ASXL2 ZNF451
CTDSP2 HACD3 MKRN1 SEMA4D BRAF ZNF621 ADCY3 GIGYF2 ADSS2 AMOTL1 RYBP SLC25A13 ZNF275 ADD1 LIPA ST13 ATXN7L1 GEMIN4 CIRBP DOK6 POLR1E TSTD2 SMAD4 STK39 MAPK1
ANKRD52 UBE4A ALDH3A2 FKBP10 RGMA OGA BLOC1S5-TXNDC5 DCTN5 LUC7L2 NUDT16 GABRB2 ASAH1 INPP4B RNF125 DVL3 PAK1 CERK ARHGAP31 GAPVD1 PIGS PMEPA1 SNRK PODXL KDM2A CD320
TMEM87A ELOVL6 SLC31A1 GDF7 KIDINS220 CLIC4 RBM38 IGF1 CALCOCO1 RNF168 SHE ZNF589 GABRB3 TCP11L1 PPARGC1B FAXDC2 MED6 CCND1 IREB2 DDX17 LATS2 NECTIN1 MYO5A UBN2 HECW1
ARFGEF1 VMA21 IDH3B ADM2 NCDN SSH3 ZNF141 CLDN6 PDCD7 CAMK4 DOCK1 SHMT2 DSP RTL6 TUBA1C NEK7 RO60 GPR180 TRIOBP SLC25A29 CCNE2 NTRK2 ENAH BRPF3 GLCCI1
SLCO3A1 PHF20L1 PRDM1 INSIG1 GLS SPRY4 CMTR1 FAM222B SPIN1 KDM6B KIF11 LPP RAB1B PPP1R14C NMNAT2 SECISBP2L FAM219A FAM219B SYT5 SFT2D1 BLOC1S6 CSRNP1 ZNF445 ZNF322 TMEM41A
TFDP1 NCAPD2 VMP1 SMAD2 TMEM130 DERL1 OLA1 MTMR12 ZEB1 IQGAP3 QTRT2 MFGE8 PDIA6 PACS1 TOLLIP SCARA3 ST18 BCOR HAND2 SEZ6L MIS12 PLEKHA5 MTAP ETV1 TNS1
LIMCH1 PROSER1 CLSPN SLC7A5 RABGEF1 LIFR TEAD3 BCAP31 LRATD1 SIX4 MGAT4A CCDC6 TECPR2 ANGPTL2 RAB11A FAM117B AKAP8 FRMD4A ATRN SLC22A23 TNRC6A BNC2 VEGFA GABRA2 GLIS3
MPHOSPH9 ANKLE1 TMCC2 SLC25A43 TUB FUBP3 KATNBL1 PLEKHB2 ADAR SMCR8 ASF1A CANX CDKN1A CHST3 ZNF706 LYVE1 ARG1 TBL1X METTL13 LRRC59 TRIM25 SIGMAR1 KIF3A NUDCD3 NIPBL
ATXN7 TRIB1 SPRING1 MSMO1 IPPK FGFRL1 TLCD3A VTA1 KMT2A EIF4G3 GTF3C2 MCOLN2 XPR1 SLC1A4 ATP6V0E2 ANKRD34A NEDD4 GPBP1L1 MLXIP ZMIZ2 GIGYF1 RALGAPB ORAI1 FLRT2 UFL1
B4GALT1 CTDNEP1 REL CDC42BPB DHX40 STX6 CMTR2 PRLR GRIN2B SMAD5 PALS1 NFIC DNAJB6 MAP1LC3B GRPEL1 OCRL POLR2M GATA6 ABI2 NFAT5 MBNL3 GXYLT1 SYNPO CYFIP2 ZC3H13
FOXP2 NEBL CD59 PTPRZ1 BBX CDC25A ITGB8 SMARCD1 FXR1 WDR36 COL1A2 GPAM NRN1 PDE4A CAMK2A PRR14L MRTFB NXF1 UGT8 MIDEAS DOCK5 DPY19L3 AC027644.4 GAPDH LASP1
TTLL7 MCM8 EPDR1 SLC40A1 LTAP1 KMT2D RABL6 RSRP1 TBC1D16 RAP1B OSBPL8 FHL1 RYR2 TNR ZBTB16 MYD88 TGFBR3 BRCC3 JMJD1C AFF3 SEPTIN3 IL1A VGLL3 EMC1 GRIA2
TET3 ARID3A DAPK3 TTN PECAM1 RND3 TLR4 SERPINB9 TXNDC5 NSUN5 CNOT6L TNRC6B SLC6A17 CDKN2B ARHGEF7 PRKAR2A ZNF148 FKRP USP54 DACT3 DLG2 F2R G6PC3 CHMP1B MRRF
PHLDA1 CARD10 MACF1 GOLIM4 AHCYL1 STXBP6 TMEM11 GNPNAT1 TBC1D14 PTPN1 KCTD20 EIF1AX DHX15 NIP7 BICD1 TPD52L2 DENND5A RFLNB NT5C3A FGF14 CIAPIN1 TMEM106B ADRB1 ZNF343 SLC43A3
LUM EP300 TRAF4 KDM4A CLU SLC35A4 LRP10 CBX5 GALNT10 IDH1 COL5A1 KIAA1549L PALM IRF4 IL32 SRGAP2 SEPTIN8 CBLN3 IQSEC2 PSMB7 EFEMP1 GPR137C ZNF337 KCNB1 SNAI2
CUX1 ZDHHC7 HEATR1 DUSP2 SCD AFDN RAB7A NR4A2 RAB3IP MAP1B TRIM47 COA1 GFOD1 PRKDC TCF4 RNF145 DAB2IP AL139260.3 TMEM178B REG1A EP400 ZNFX1 MRPS23 ARFGEF2 RAB10
TP53I11 TNPO2 CEP192 MORF4L1 PLXNA2 CIC MEF2C DGKB CALU GREM1 MPRIP CCNT1 NIPSNAP2 FYCO1 SETD7 BCL2 ZNF551 LMNB2 ANKRD27 MTPN CTSL HPS4 PACC1 TMEM131L TRAFD1
CEP55 TM9SF4 DMXL1 PKM AC132217.2 SOX6 GFRA1 NGRN SEC61A1 KCTD10 IARS1 TAX1BP3 DNMT3A CS NCAM1 MAP3K2 SLITRK2 PYCR3 ETV3 PGF MTFR1 FAM13A CAPRIN1 ATP1A1 GJC1
BACH2 CDC50B KIF1A ELFN2 TSC22D1 TRAPPC4 ZNF460 SAMD9 FLNC SH2B3 IFIT2 KLHL32 CHD7 MGRN1 DNAJC5 OPA3 TMPPE ZNF512B AGO2 AL136295.5 URI1 CCN1 IGF2BP1 PCMT1 GRIA3
HHIP PPM1E GRHL2 RCN2 BMP4 ALPL VCL PCSK6 LHFPL2 METTL8 FOXK1 ATXN1 RGS16 VPS36 DNAJC30 LMOD3 HIRA TCF12 FBXL20 BCL2L2 SEMA6A AP3M1 TOR1A TRA2B JMY
DDAH1 SEL1L NUDT4 POLE4 CHRDL1 JAM3 ZNF346 DMD STX11 RGS5 EBP RPS6KC1 PIP4K2A MAP2 TIPRL HDGFL3 ZNF614 NCK2 VPS35 FNTA ZBTB4 CDK2 PRKCB THRB TMX3
DHCR7 KCNQ3 ATRX ARHGEF9 CRY2 GNE DNAAF10 WSB1 NKIRAS2 AKT2 ZNF562 SLC9A1 IPO9 MYO9A ABAT BRWD3 SOD2 LONRF1 PRKACB SLC9A6 SPEN STX17 NAV1 KIF1B USF3
LIN7C TP53INP2 FOXJ3 CNTNAP5 MYH9 AHCTF1 COL4A1 AP000781.2 PTBP3 LRRTM2 SLFN5 VASH2 RBSN DSTYK IL17D ARHGAP21 HIBADH SCAF11 TXNIP HMGA1 RC3H1 SMCO4 SLC1A5 LPGAT1 GAB1
SRPRB TMEM216 SPRY2 UBE2W PEG10 ATP1A2 HADHB CTSD EID2B PRP4K NUAK2

microRNA: hsa-miR-574-5p
